Organism: Homo sapiens
Source: miEAA, NPInter precursor

microRNAs (1):
- hsa-mir-30c-1

microRNA set: NONHSAG034513
